# aerobic respiration

Organism: Mus musculus
Source: miEAA, miRPathDB GO Biological process mature

microRNAs (5):
mmu-miR-206-3p, mmu-miR-1a-3p, mmu-miR-151-3p, mmu-miR-463-3p, mmu-miR-378b
